Organism: Danio rerio
Source: Alliance of Genome Resources disease annotations
Evidence codes: IEA electronic annotation

Associated genes (1):
- lmbr1 (limb development membrane protein 1): implicated via orthology, IEA based on LMBR1 (Hsa)

Disease: Laurin-Sandrow syndrome
A dysostosis characterized by polysyndactyly of hands and/or feet, mirror image duplication of the feet, nasal defects, and loss of identity between fibula and tibia that has material basis in heterozygous inheritance of small (less than 80kb) duplications in a SHH regulatory element located in intron 5 of the LMBR1 gene on chromosome 7q36.3.
Identifier: DOID:0111350
Synonyms: duplication of fibula and ulna with absence of tibia and radius; fibula ulna duplication, tibia radius absence; Laurin-Sandrow syndrome, segmental; LSS; miccor hands and feet with nasal defects; MIP
Parent terms: is a autosomal dominant disease; is a dysostosis; is a syndrome; is a Congenital Foot Deformities; is a Ectromelia; is a Congenital Hand Deformities; is a Multiple Abnormalities
